abnormal loop of Henle descending limb morphology
Mus musculus, Mouse Genome Informatics, Mammalian Phenotype annotations of single-gene genotypes

any structural anomaly of the portion of the renal tubule that constitutes the proximal part of the loop of Henle, has low permeability to ions and urea, and is highly permeable to water; it consists of an initial short thick segment lined by low simple cuboidal epithelium and a long thin segment lined by simple squamous epithelium; however, this distinction is not as important physiologically as in the ascending limb, so often the two are treated as one structure

Identifier: MP:0011341
Synonyms: abnormal ansa nephroni descending limb morphology; abnormal descending limb of Henle's loop morphology; abnormal descending limb of loop of Henle morphology; abnormal descending loop of Henle morphology
Parent terms: is a abnormal loop of Henle morphology

Genes whose perturbation gives this phenotype (1):
- Invs (inversin): Invs<inv>/Invs<inv> PMID:15213262
